GO term: mannitol transmembrane transport
Species: Homo sapiens
Database: Gene Ontology annotations
Description: The directed movement of mannitol across a membrane. Mannitol is the alditol derived from D-mannose by reduction of the aldehyde group.
Identifier: GO:0015797
Parent terms: is a polyol transmembrane transport; is a carbohydrate transmembrane transport
Aspect: biological process
Evidence codes: ISS sequence or structural similarity

Genes annotated directly (1):
- SLC26A6 (solute carrier family 26 member 6): involved in, ISS
